Transcription factor: TRAFD1 (TRAF-type zinc finger domain containing 1)
Species: Homo sapiens
Database: ChEA3 tissue library, muscle
Content: genes co-expressed with the factor in samples of this tissue

Co-expressed genes (300):
NUDT11, BTG3, SV2A, LDAH, AEN, HPS3, TMEM183A, ADNP2, LPIN2, TMEM98, SS18, XPNPEP1, SEPTIN9, SEPTIN2, MSANTD3-TMEFF1, ADH5, RPL29P19, UNC119, CNN3, TRAF4, SPIN1, SND1, RBM15B, PGD, M6PR,
PRMT2, NIPSNAP1, COPB1, PTPN13, SCRN1, AGBL5, EXTL2, TTLL1, SMARCE1, MTA3, CNPY3, STARD3NL, DYNC1I2, XRN2, SAE1, FGD1, IFT140, TRIP6, ARMCX2, SEC31A, PAPSS1, TVP23C-CDRT4, DDOST, IGF2BP2, PTTG1IP,
PDIA6, DNMT3B, FOXO3B, AJUBA, CD276, NR0B1, SRC, SLC35D2, SEPTIN8, ELOVL5, CMTM6, SEPTIN6, ELMOD2, CTNNA1, TRIM27, DNALI1, CELSR3, PGRMC1, KIF7, NONO, RAB34, SLC39A1, CLIP2, RAB31, GDI2,
TSPAN6, LRRC42, VAV2, EFNA4, CYFIP1, MEIS3P1, DZIP1, YWHAQ, SLC36A4, VAT1, RPLP0, NRSN2, STT3A, DPY19L1, C5orf15, DDX50, YWHAZ, RIC8A, MTA2, ADAM10, SLC39A6, SLC71A1, DDAH2, CDK20, KYAT3,
NAT14, GTF2E2, XXYLT1, SLC39A7, CLIC1, COPB2, TPST1, KDM5B, MTCH1, CAPRIN1, TMEM263, AP2M1, MEX3C, GLB1, ZNF286A, GLT8D1, SP6, PLCD1, TM9SF3, DZIP1L, TM9SF2, RUSF1, MTPN, MYO6, TRAF7,
NAP1L1, MEIS3P2, LRRC75B, ERP29, SEPTIN7, ARF3, LUZP1, LIMD2, ERGIC3, CNN2, C4orf46, GANAB, SNX6, ACTG1, BAX, CDR2L, CCDC102A, TBC1D16, NUDT5, HSP90B1, TKT, NSMF, TNFRSF10B, PTPN9, KIF2A,
DNAL4, DOCK1, SEC23B, TMEM39A, TMEM50A, APP, WDR11, NEK3, CLTA, CDC23, SNX7, TXNDC12, TMBIM6, CAND1, PDCD6IP, KIAA0753, SEPTIN10, PRXL2B, VANGL1, TOM1L1, ZNF697, NUDT10, FBXO7, TEAD2, SPTLC1,
PPIB, TMEFF1, C20orf96, TARS1, GNB1, VPS41, SARS1, GPC6, RAP1GDS1, WDR45B, RBMS1, PACC1, PI4K2A, HNRNPC, TLCD1, DVL2, DBN1, UBE2Z, APLP2, CBX8, TP53, FEZ1, TLCD5, PHTF1, NRAS,
MAGED1, PTPRA, FAM163B, CAPZA1, SPATA2L, KLHL9, UNC45A, SHISA5, WASF1, JADE3, CMTM3, SNAI2, SSR2, FKBP1B, TSEN34, TRPC1, ENTREP2, EFNA2, CNOT8, OPRL1, SDCBP, PYCR1, HS2ST1, PITPNB, ARCN1,
NUAK2, SLC30A1, SH3BP4, NCS1, RPN1, ALG2, MINPP1, GPSM1, RDH11, SAP30, KIRREL1, MPZL1, NAB2, CLPTM1L, RAB11A, EPHB4, GPR108, UBLCP1, NHSL3, PPP4R1, RHOC, TMED9, SRP72, MFHAS1, NFKBIE,
NMRAL1, GNB4, SPINDOC, RYBP, FZD2, TOP1MT, YPEL5, VSIG10L, THG1L, SINHCAF, STX2, TMEM248, SH3GL1, TP53BP1, TMEM123, COPG1, FBXO17, KLHL12, EEF1A1, MTHFD1L, EXT1, PGAM1, ABI1, GULP1, SHC1,
PJA1, FUCA2, PDIA3, PSEN1, MAGED4B, PNMA1, FAF2, EIF2S3, COPA, LMAN2, MAP4K5, BDH2, VPS35, NT5DC2, HOXA1, ARMCX6, ACLY, ARFIP1, PITPNA, ARL4D, IDH1, HOXB8, TCEAL9, CORO1B, NID2
